# muscle cell of mesothoracic dorsal acute muscle 4

Organism: Drosophila melanogaster
Source: Alliance of Genome Resources curated wild-type expression

Any muscle cell (FBbt:00005074) that is part of some mesothoracic dorsal acute muscle 4 (FBbt:00058357).

Genes expressed here (1):
- kn (knot): (embryonic stage 16, in situ reporter) PMID:10068642

Identifier: FBbt:00000526
Synonyms: muscle cell of mesothoracic dorsal internal oblique muscle 1; T2 DA4 cell; T2 dio1 cell
Parent terms: is a mesothoracic dorsal acute muscle cell; part of mesothoracic dorsal acute muscle 4
